# Prdx6

Organism: Mus musculus
Source: miEAA, NPInter mature

microRNAs (14):
- mmu-miR-124-3p
- mmu-miR-139-5p
- mmu-miR-297a-3p
- mmu-miR-297b-3p
- mmu-miR-297c-3p
- mmu-miR-298-5p
- mmu-miR-423-3p
- mmu-miR-466a-3p
- mmu-miR-466b-3p
- mmu-miR-466c-3p
- mmu-miR-466d-3p
- mmu-miR-466e-3p
- mmu-miR-467g
- mmu-miR-542-3p
